abnormal mitotic DNA replication lagging strand elongation
Schizosaccharomyces pombe, PomBase single-locus phenotype annotations

A cellular process phenotype observed in the vegetative growth phase of the life cycle in which lagging strand elongation during nuclear DNA replication is abnormal.

Identifier: FYPO:0004844
Synonyms: abnormal DNA replication lagging strand elongation during mitotic cell cycle; abnormal DNA replication lagging strand elongation during vegetative growth; abnormal mitotic DNA replication lagging strand synthesis
Parent terms: is a abnormal mitotic DNA replication elongation
Child terms with annotated genes: abnormal mitotic DNA replication lagging strand elongation at telomere (1)

Genes whose perturbation gives this phenotype (1):
- pcn1 (DNA polymerase delta processivity factor): pcn1-K164R (amino_acid_mutation, Not assayed or wild type, Other) PMID:28481910

Further genes annotated to more specific terms (1):
- ssb1 (DNA replication factor A subunit Ssb1)
